# mmu-miR-203-5p

Organism: Mus musculus
Source: RegNetwork

Targets (14):
- Rbm39 (RNA binding motif protein 39)
- Bbx (bobby sox HMG box containing)
- Igsf3 (immunoglobulin superfamily, member 3)
- Prkcd (protein kinase C, delta)
- Lsm14b (LSM family member 14B)
- Birc6 (baculoviral IAP repeat-containing 6)
- Slc36a1 (solute carrier family 36 (proton/amino acid symporter), member 1)
- Zbtb37 (zinc finger and BTB domain containing 37)
- Dtna (dystrobrevin alpha)
- Acsm3 (acyl-CoA synthetase medium-chain family member 3)
- Chrd (chordin)
- Lrrfip1 (leucine rich repeat (in FLII) interacting protein 1)
- Dicer1 (dicer 1, ribonuclease type III)
- Naa20 (N(alpha)-acetyltransferase 20, NatB catalytic subunit)
